ARK2N (Homo sapiens): relations recorded in MSigDB transcription factor motif sets

ARK2N has its expression controlled by FOXF2; FOXO1; HNF1A; LEF1; MECOM; MEF2A; ONECUT1; STAT5A; TCF4; TP53.